mitochondrial nucleoid
Schizosaccharomyces pombe, Gene Ontology annotations

The region of a mitochondrion to which the DNA is confined.

Identifier: GO:0042645
Parent terms: is a nucleoid; is a intracellular membraneless organelle; part of mitochondrial matrix
Child terms with annotated genes: mitochondrial chromosome (9)
Aspect: cellular component
Evidence codes: IBA biological aspect of ancestor; IEA electronic annotation; ISO sequence orthology; ISS sequence or structural similarity

Genes annotated directly (8):
- dna2 (DNA replication endonuclease-helicase Dna2): is active in, ISO
- ilv6 (acetolactate synthase regulatory subunit Ilv6): is active in, IBA
- kgd1 (alpha-ketoglutarate dehydrogenase): is active in, ISS
- kgd2 (dihydrolipoyllysine-residue succinyltransferase): is active in, ISS
- mcp60 (protein Mcp60): is active in, ISO
- mgm101 (DNA repair protein): is active in, IBA | located in, IEA
- rim1 (single-strand DNA-binding protein Rim1): is active in, IBA
- sls1 (translation factor Sls1): is active in, ISO

Further genes annotated to more specific terms (8):
- cob1-I1
- cox1-I1b (LAGLIDADG endonuclease domain-containing protein)
- cox1-I2b (LAGLIDADG endonuclease domain-containing protein)
- msh1 (mismatch repair ATPase msh1)
- rev1 (deoxycytidyl transferase Rev1)
- rev3 (DNA polymerase zeta catalytic subunit Rev3)
- rev7 (DNA polymerase zeta Rev7)
- uve1 (endonuclease Uve1)
